# ephrin receptor signaling pathway (GO:0048013)

Organism: Rattus norvegicus
Source: miEAA, GO Annotations indirect mature

microRNAs (2):
rno-miR-93-5p, rno-miR-21-5p
